Organism: Gallus gallus
Source: Gene Ontology annotations
Aspect: biological process
Evidence codes: ISS sequence or structural similarity

Genes annotated directly (2):
- MAD2L2 (mitotic arrest deficient 2 like 2): involved in, ISS
- TENM1 (teneurin transmembrane protein 1): involved in, ISS

GO term: positive regulation of peptidyl-serine phosphorylation
Any process that activates or increases the frequency, rate or extent of the phosphorylation of peptidyl-serine.
Identifier: GO:0033138
Parent terms: is a positive regulation of protein phosphorylation; is a regulation of peptidyl-serine phosphorylation
Regulates: positively regulates peptidyl-serine phosphorylation
